# ecdysone biosynthetic process (GO:0006697)

Organism: Drosophila melanogaster
Source: FlyEnrichr library GO Biological Process 2018
Set type: genes annotated to a Gene Ontology biological process

Genes (13):
- spo (spook)
- usp (ultraspiracle)
- dib (disembodied)
- ecd (ecdysoneless)
- foxo (forkhead box, sub-group O)
- spok (spookier)
- sro (shroud)
- Marf (Mitochondrial assembly regulatory factor)
- phtm (phantom)
- Cyp6t3 (Cytochrome P450 6t3)
- mld (molting defective)
- sad (shadow)
- woc (without children)
